# regulation of TORC1 signaling

Organism: Bos taurus
Source: Gene Ontology annotations
Aspect: biological process
Evidence codes: IEA electronic annotation; ISS sequence or structural similarity

Any process that modulates the frequency, rate or extent of TORC1 signaling.

Genes annotated directly (1):
- RRAGA (Ras related GTP binding A): involved in, ISS

Genes annotated directly: involved in, IEA (7):
CTNS, SAR1A, SAR1B, SAMTOR, DGKQ, KICS2, SMCR8

Further genes annotated to more specific terms (81):
- AKT1 (AKT serine/threonine kinase 1)
- AKT1S1 (AKT1 substrate 1)
- ATM (ATM serine/threonine kinase)
- ATP6AP1 (ATPase H+ transporting accessory protein 1)
- ATP6V0C (ATPase H+ transporting V0 subunit c)
- ATP6V0D1 (ATPase H+ transporting V0 subunit d1)
- ATP6V1A (ATPase H+ transporting V1 subunit A)
- ATP6V1D (ATPase H+ transporting V1 subunit D)
- CASTOR1 (cytosolic arginine sensor for mTORC1 subunit 1)
- CASTOR2 (cytosolic arginine sensor for mTORC1 subunit 2)
- CLEC16A (C-type lectin domain containing 16A)
- CUL3 (cullin 3)
- DEPDC5 (DEP domain containing 5, GATOR1 subcomplex subunit)
- DEPTOR (DEP domain containing MTOR interacting protein)
- EP300 (E1A binding protein p300)
- FLCN (folliculin)
- FNIP1 (folliculin interacting protein 1)
- FNIP2 (folliculin interacting protein 2)
- G3N118
- GABARAP (GABA type A receptor-associated protein)
- GPR137 (G protein-coupled receptor 137)
- GPR137B (G protein-coupled receptor 137B)
- ITFG2 (integrin alpha FG-GAP repeat containing 2)
- KLHL22 (kelch like family member 22)
- KPTN (kaptin, actin binding protein)
- LAMTOR1 (late endosomal/lysosomal adaptor, MAPK and MTOR activator 1)
- LAMTOR2 (late endosomal/lysosomal adaptor, MAPK and MTOR activator 2)
- LAMTOR3 (late endosomal/lysosomal adaptor, MAPK and MTOR activator 3)
- LAMTOR4 (late endosomal/lysosomal adaptor, MAPK and MTOR activator 4)
- LAMTOR5 (late endosomal/lysosomal adaptor, MAPK and MTOR activator 5)
- LARS1 (leucyl-tRNA synthetase 1)
- LOC132345539 (ragulator complex protein LAMTOR5-like)
- LOC507930 (ras-related GTP-binding protein C-like)
- LOC539009 (ras-related GTP-binding protein A)
- MAPK3 (mitogen-activated protein kinase 3)
- MAT2A (methionine adenosyltransferase 2A)
- MIOS (meiosis regulator for oocyte development)
- NLK (nemo like kinase)
- NPC1 (NPC intracellular cholesterol transporter 1)
- NPRL2 (NPR2 like, GATOR1 complex subunit)
- NPRL3 (NPR3 like, GATOR1 complex subunit)
- OGT (O-linked N-acetylglucosamine (GlcNAc) transferase)
- OTUD5 (OTU deubiquitinase 5)
- PIH1D1 (PIH1 domain containing 1)
- PIM1 (Pim-1 proto-oncogene, serine/threonine kinase)
- PIP4P1 (phosphatidylinositol-4,5-bisphosphate 4-phosphatase 1)
- PRKACA (protein kinase cAMP-activated catalytic subunit alpha)
- PRKACB (protein kinase cAMP-activated catalytic subunit beta)
- PSENEN (presenilin enhancer, gamma-secretase subunit)
- RHEB (Ras homolog, mTORC1 binding)
- RHEBL1 (RHEB like 1)
- RNF152 (ring finger protein 152)
- RNF167 (ring finger protein 167)
- RPS6KB1 (ribosomal protein S6 kinase B1)
- RRAGB (Ras related GTP binding B)
- RRAGC (Ras related GTP binding C)
- RRAGD (Ras related GTP binding D)
- SEC13 (SEC13 homolog, nuclear pore and COPII coat complex component)
- SEH1L (SEH1 like nucleoporin)
- SESN1 (sestrin 1)
- SESN2 (sestrin 2)
- SESN3 (sestrin 3)
- SIRT1 (sirtuin 1)
- SLC38A9 (solute carrier family 38 member 9)
- SPAAR (small regulatory polypeptide of amino acid response)
- SRC (SRC proto-oncogene, non-receptor tyrosine kinase)
- SRMS (src-related kinase lacking C-terminal regulatory tyrosine and N-terminal myristylation sites)
- STAMBPL1 (STAM binding protein like 1)
- STING1 (stimulator of interferon response cGAMP interactor 1)
- STK11 (serine/threonine kinase 11)
- SYK (spleen associated tyrosine kinase)
- SZT2 (SZT2 subunit of KICSTOR complex)
- TBC1D7 (TBC1 domain family member 7)
- TBK1 (TANK binding kinase 1)
- TSC2 (TSC complex subunit 2)
- TULP3 (TUB like protein 3)
- USP32 (ubiquitin specific peptidase 32)
- USP4 (ubiquitin specific peptidase 4)
- WDR24 (WD repeat domain 24)
- WDR59 (WD repeat domain 59)
- YWHAZ (tyrosine 3-monooxygenase/tryptophan 5-monooxygenase activation protein zeta)

Identifier: GO:1903432
Synonyms: regulation of TORC1 signal transduction
Parent terms: is a regulation of TOR signaling
Regulates: regulates TORC1 signaling
Child terms with annotated genes: negative regulation of TORC1 signaling (35); positive regulation of TORC1 signaling (54)
